# protein-lysine-acetyltransferase activity

Organism: Arabidopsis thaliana
Source: Gene Ontology annotations
Aspect: molecular function
Evidence codes: EXP inferred from experiment; IBA biological aspect of ancestor; IDA direct assay; IEA electronic annotation; ISS sequence or structural similarity

Catalysis of the reaction: L-lysyl-[protein] + acetyl-CoA = N6-acetyl-L-lysyl-[protein] + CoA + H+.

Genes annotated directly (12):
- AT1G24040 (Acyl-CoA N-acyltransferases (NAT) superfamily protein): enables, EXP PMID:32633465; IEA
- AT1G26220 (Acyl-CoA N-acyltransferases (NAT) superfamily protein): enables, EXP PMID:32633465; IEA
- AT1G72030 (Acyl-CoA N-acyltransferases (NAT) superfamily protein): enables, EXP PMID:32633465; IEA; IBA
- AT2G06025 (Acyl-CoA N-acyltransferases (NAT) superfamily protein): enables, EXP PMID:32633465; IEA
- AT2G39000 (Acyl-CoA N-acyltransferases (NAT) superfamily protein): enables, EXP PMID:32633465; IEA
- AT4G19985 (Acyl-CoA N-acyltransferases (NAT) superfamily protein): enables, EXP PMID:32633465; IEA
- AT4G28030 (Acyl-CoA N-acyltransferases (NAT) superfamily protein): enables, EXP PMID:32633465; IEA
- AT5G11340 (Acyl-CoA N-acyltransferases (NAT) superfamily protein): enables, IDA PMID:32461302
- CTF7 (protein CTF7): enables, IBA
- HAC1 (histone acetyltransferase of the CBP family 1): enables, EXP PMID:11160878; IEA
- HAM2: enables, EXP PMID:16648464; IEA
- NSI (nuclear shuttle interacting): enables, EXP PMID:16461385; EXP PMID:29967049; EXP PMID:32633465; IEA

Genes annotated directly: enables, IEA; ISS (8):
- HAC5 (histone acetyltransferase of the CBP family 5)
- HAC4 (histone acetyltransferase of the CBP family 4)
- HAG2 (histone acetyltransferase of the GNAT family 2)
- HAC12 (histone acetyltransferase of the CBP family 12)
- HAC2 (histone acetyltransferase of the CBP family 2)
- HAM1
- AT2G39020 (Acyl-CoA N-acyltransferases (NAT) superfamily protein)
- AT2G04845 (Acyl-CoA N-acyltransferases (NAT) superfamily protein)

Genes annotated directly: enables, IEA (4):
- MBD9 (methyl-CPG-binding domain 9)
- AT5G16800 (Acyl-CoA N-acyltransferases (NAT) superfamily protein)
- MCC1 (MEIOTIC CONTROL OF CROSSOVERS1)
- HAG1 (histone acetyltransferase of the GNAT family 1)

Further genes annotated to more specific terms (14):
GAS41 ROS4 ATXR5 ATXR6 HAF2 AT1G77540 AT3G49400 GTE6 AT3G52100 AT3G24870 SRT2 HAF01 AT1G18335 SRT1

Identifier: GO:0061733
Synonyms: peptide-lysine-acetyltransferase activity; peptide-lysine-N-acetylase activity; peptide-lysine-N-acetyltransferase activity; protein acetylase activity; protein acetyltransferase activity; protein-lysine-N-acetylase activity
Parent terms: is a protein N-acetyltransferase activity
Child terms with annotated genes: histone acetyltransferase activity (27)
